CENPB (centromere protein B)
Homo sapiens, ChEA3 tissue library, liver

Content: genes co-expressed with the factor in samples of this tissue

Co-expressed genes (300):
SCAF1, PRPF19, NACC1, ZNF282, INTS1, ZC3H7B, NELFB, ZNF787, SENP3, VARS1, SART1, PPP1R37, LONP1, DHX30, GJD3, LSM14B, ZNF777, U2AF2, TRIM28, SETD1A, ZNF865, DDX54, DHX37, AGAP3, ATF6B,
MAP3K10, CACTIN, ANAPC2, RPTOR, TMEM250, GMEB2, IRAK1, CDC25B, RAB35, BAG6, BTBD2, PLEC, ZNF579, USP5, NCOR2, CAPN15, SCRIB, HCFC1, DNAAF5, NOC2L, NCKAP5L, CEP131, ARHGAP39, DVL1, UPF1,
PSMD3, SACK1H, SNAPC4, GSK3A, SAMD1, IRF2BP1, CHERP, RBM15B, TAOK2, CIZ1, ZNF598, ABCF1, SBF1, WIZ, EVI5L, KIAA0930, SF3A1, RRS1, DCTN1, SAMD4B, KLF16, KHSRP, PLEKHM2, CAD, MAP2K7,
ZNF628, ARHGDIA, MYBBP1A, DHX16, BOP1, FTSJ3, MLLT1, SPINDOC, ZMYND19, DDX49, NPLOC4, TSSK5P, MBD3, EHMT2, RNF187, RPS6KA4, TAF6, PLCB3, IPO4, NDOR1, TRAF7, INO80B, TRMT61A, PRRC2A, ZSWIM9,
TMEM201, GATAD2A, HNRNPUL1, ZNF219, SH3GL1, PDAP1, B4GALT2, RPL8, ANKRD13B, TIGD5, TNRC18, MICALL1, ENTR1, NMT1, NOL6, CUEDC1, GAS2L1, ZNF503, CTBP1, SIX5, MTA1, C22orf46P, ABCD1, FXR2, SRM,
APC2, HOMER3, RECQL4, AP1B1, RTEL1, LAS1L, PTBP1, CTB-50L17.10, LMNA, CASKIN2, ZBTB47, BRF1, ALYREF, ABHD8, TLE5, CCDC71, XRCC3, ENTREP3, GRIN2D, DDX23, POLR3H, SH3BP5L, HSD17B1, TCOF1, RP11-958N24.1,
ADRM1, PKD1, NACC2, CDKN2A, SOX12, ATP13A1, MAP2K2, PTPN23, HSF1, TKT, SLC4A2, SNX12, FBRSL1, ZBTB12, RING1, DCAF15, RBM42, ERF, PCNX3, ABHD16B, QSOX2, UCK2, MYO19, TBC1D9B, HMGXB3,
TWNK, ATAD3A, TSSK6, PHF19, CSNK1G2, MEX3D, EIF4G1, EIF3B, CLUH, LRFN4, ABL1, GCN1, KIF7, MED24, ZBTB7B, TBC1D10B, PPM1G, NUP188, ZNF512B, IPO13, SEPTIN9, SLC12A9, FGFRL1, GTF2F1, TAF15,
FLYWCH2, RABL6, METTL13, FOXM1, LZTS2, ADCY3, USP19, RAD51L3-RFFL, SETD1B, YBX1, PATZ1, RP11-443P15.2, XAB2, ULK1, RNF31, PLOD3, TAF4, THRA, SLX9, USF2, HDAC5, MGAT5B, SMIM45, FBL, MYPOP,
CIC, E2F1, MAP3K11, TRAF2, IP6K1, RAB5C, INCENP, CABIN1, SYMPK, CTC-281F24.5, POLD1, PIP5K1C, BORCS8-MEF2B, GAA, CCHCR1, PRPF6, DRAP1, ESS2, UBE2M, CRTC1, CDK5R2, RNF40, GNL1, PRPF8, LMF2,
ANKRD52, RRP1B, PWWP2B, CAPNS1, FBF1, FNDC10, SEC16A, KCTD17, FBXL19, RARA, PPAN-P2RY11, SYDE1, PPP1R14B, CARM1, RAVER1, LMNB2, RANGAP1, SMARCA4, PKN3, RABEP2, PNPLA6, PITPNM1, ITPK1, SRF, PKN1,
DPY19L2P5, SLC38A10, MAFG, RP4-740C4.5, FIZ1, OGFR, MAP7D1, AVPR2, PTPA, HNRNPM, VEGFB, CBX2, PIK3R2, RFX1, STIP1, HDGF, SSBP4, CLN6, PPP6R1, ZNF358, KIAA2013, DOHH, CDK11B, PFAS, SNX8
